Transcription factor: MLXIP (MLX interacting protein)
Species: Homo sapiens
Database: ChEA3 tissue library, circulatory
Content: genes co-expressed with the factor in samples of this tissue

Co-expressed genes (300):
CIC, RNF44, PIP5K1C, TTYH3, ZMIZ2, ULK1, CASKIN2, DAB2IP, KMT2B, FBXL7, RFX1, PRR12, DENND4B, CMIP, TLE3, PRMT2IP, ATN1, SELENON, VWCE, SKI, LTBP3, MBD6, ATXN2L, MED15, MARK4,
MLLT1, BCAM, TSPAN11, REC8, MGRN1, SYNPO, HDAC7, MAML1, NCKAP5L, FIGNL2, AHDC1, DYRK1B, MTSS2, BRD3, ARHGAP23, FHIP2B, CRAMP1, PTPN23, ZNF467, WDTC1, DCAF5, NFIC, ZSWIM8, NFATC1, TSC2,
SHANK3, PLTP, MLLT6, TGFB1, FBRSL1, PHF12, RARA, AC255361.1, PBX2, ADAMTS7, BGN, GGA3, ZMIZ1, PIDD1, NR2F2, ZNF358, PACS2, PLXNB3, ASAP1, ARHGAP17, SOX13, BICRA, ANGEL1, TSPAN9, NAA60,
MBOAT7, ZBED3, EPAS1, SETD1B, SRCAP, MEF2D, PXN, PHF2, DOCK6, ARAP3, ORAI2, DLG4, BAHD1, PRRC2A, LATS2, CDH24, MTA1, STX16, NHSL3, ADGRL1, SPPL2B, FAM193A, BRD4, KDM2A, MEX3A,
MAPK8IP3, GRIK5, POM121, COL18A1, C1orf226, TMEM79, RAI1, SYNGAP1, GATA3, FBRS, SRRM2, SLC35E2B, DLGAP4, KDM4B, PEAR1, TMEM94, LENG8, AC009336.19, PCGF2, CLDN15, UBN1, HOXA4, KCND1, RERE, LINGO1,
ADGRA2, MINK1, SUFU, ZSWIM4, BAZ2A, DVL3, ANKHD1-EIF4EBP3, CPNE5, MAP2K7, MAN2A2, JAG2, CCDC97, RP11-949J7.8, PDLIM1, SETD1A, MVB12B, GDPD5, LRCH4, SCX, CARM1, TECPR2, SIN3B, CNOT3, SLC12A9, EBF4,
MATCAP1, TNK2, RANBP10, CPLX1, ZNF219, TBKBP1, RIN3, HOXA10-HOXA9, GTPBP1, CHERP, PRRC2B, RP11-183G22.1, CTC-260F20.3, DEGS2, FAM222B, HOXA11, GRAMD1A, SYMPK, NBEAL2, SHC2, FOXP4, DOK3, ZDHHC8, SLC5A10, TBC1D10B,
KCTD12, PLCD3, EPN2, ELK3, ADCY4, SMARCA4, BAG6, NHERF2, TMC7, PNPLA2, ZNF512B, MARK2, PLAGL2, WWTR1, GPR162, NKIRAS2, FOXO6, AQP5, WWC3, NYNRIN, ITGB4, ZNF592, ZNF362, GNB3, ADAMTS7P1,
RAPGEF1, SLC45A3, ZNF609, MAU2, TOX2, HSPG2, RP11-384K6.6, AP2A2, RGS12, ZNF710, NCOR2, JPH4, CSNK1D, GPR173, PRKACA, CDIP1, PLEKHG2, ZNF629, GATA2, MICALL2, ERF, PRKD2, CPSF1, HDAC10, SERPINH1P1,
ZNF142, PSKH1, DNM2, TRAF7, NEIL1, MYRIP, FLI1, KCNC3, BAHCC1, BCORL1, WIZ, ZBTB7A, EFCC1, ATAT1, DNAJC4, FCGRT, BRPF3, WASF2, PIK3C2B, ZNF496, CREBBP, MNT, FGD1, RPS6KA2, SEMA6C,
ANO8, SLCO2A1, PRAG1, TSPAN18, EEF1A1P22, TAF1C, SLC6A6, HIP1, RFX7, SGSH, ARID1A, WDR24, PLXND1, EEF1A1P29, RPL36A-HNRNPH2, GIGYF1, MED25, MAP3K11, CLCN7, SEC31B, CRTC1, POU6F1, RP11-574K11.31, HOXA6, CROT,
TRAPPC9, HOXD4, PRR29, WFS1, DMTN, LARP1, CC2D1A, NOS3, NRP2, RPL13P12, RNASE1, MTMR10, FOXC2, STIM1, HOXA7, HSPA12B, MAP2K5, LDB1, KDM6B, RPL29P12, MTMR9LP, SH3GL1, RAB11FIP3, ZNF618, PCDH17
